ERBB4
Homo sapiens, Harmonizome dataset KEA Substrates of Kinases

erb-b2 receptor tyrosine kinase 4. This gene is a member of the Tyr protein kinase family and the epidermal growth factor receptor subfamily. It encodes a single-pass type I membrane protein with multiple cysteine rich domains, a transmembrane domain, a tyrosine kinase domain, a phosphotidylinositol-3 kinase binding site and a PDZ domain binding motif. The protein binds to and is activated by neuregulins and other factors and induces a variety of cellular responses including mitogenesis and differentiation. Multiple proteolytic events allow for the release of a cytoplasmic fragment and an extracellular fragment. Mutations in this gene have been associated with cancer. Alternatively spliced variants which encode different protein isoforms have been described; however, not all variants have been fully characterized. [provided by RefSeq, Jul 2008] (NCBI Entrez Gene Database, 2066)

Link: http://www.ncbi.nlm.nih.gov/gene/2066
Set type: kinase
Association: substrate-kinase associations from low-throughput or high-throughput phosphoproteomics data
Measurement: association by data aggregation

Genes (8):
ERBB4, EGFR, ERBB3, CRK, GAST, TXNRD1, SPRY4, ERBB2
